Relations of Homo sapiens NEUROD2 in MSigDB transcription factor motif sets, through Pathway Commons

NEUROD2 has its expression controlled by AHR; ARNT; ATP12A; BPTF; DBP; E2F1; E4F1; EBF2; EGR1; EGR2; EGR3; FOXA1; FOXA2; FOXC1; FOXD3; FOXF2; FOXI1; FOXJ1; FOXJ2; FOXL1; FOXO4; LEF1; MAX; MAZ; MECOM.
NEUROD2 has its expression controlled by MEIS1; MYC; MYCN; NF1; NHLH1; ONECUT1; OR5I1; PAX3; PAX4; PITX2; POU2F1; PPARA; REPIN1; RFX1; RREB1; RUNX2; SOX9; SP1; SREBF1; STAT5A; STAT6; TAL1; TCF3; TCF4; TFAP4.
NEUROD2 has its expression controlled by VDR; XBP1.